embryonal carcinoma
Xenopus tropicalis, Alliance of Genome Resources disease annotations

An embryonal cancer that is a type of germ cell tumour that is located in the ovaries or located in the testes.

Identifier: DOID:3308
Synonyms: embryonal carcinomas; primary extragonadal embryonal carcinoma
Parent terms: is a carcinoma; is a embryonal cancer
Child terms with annotated genes: embryonal rhabdomyosarcoma (2)
Evidence codes: IEA electronic annotation

Associated genes (12):
- alpi (alkaline phosphatase, intestinal, gene 1): implicated via orthology, IEA based on PHO8 (Sce)
- alb (albumin): marker via orthology, IEA based on AFP (Hsa)
- pou5f3.3 (POU class 5 homeobox 3, gene 3): marker via orthology, IEA based on POU5F1 (Hsa)
- pou5f3.2 (POU class 5 homeobox 3, gene 2): marker via orthology, IEA based on POU5F1 (Hsa)
- alpl (alkaline phosphatase, liver/bone/kidney): implicated via orthology, IEA based on PHO8 (Sce)
- alpi.2 (alkaline phosphatase, intestinal, gene 2): implicated via orthology, IEA based on PHO8 (Sce)
- rb1 (retinoblastoma 1): marker via orthology, IEA based on RB1 (Hsa)
- pou5f3 (POU class 5 homeobox 3, gene 1): marker via orthology, IEA based on POU5F1 (Hsa)
- ccna2 (cyclin A2): marker via orthology, IEA based on CCNA2 (Hsa)
- inha (inhibin subunit alpha): marker via orthology, IEA based on INHA (Hsa)
- fgf8 (fibroblast growth factor 8): marker via orthology, IEA based on FGF8 (Hsa)
- chek2 (checkpoint kinase 2): marker via orthology, IEA based on CHEK2 (Hsa)

Further genes annotated to more specific terms (2):
- slc67a1 (solute carrier family 67 member 1)
- dicer1 (dicer 1, ribonuclease III)
